Extracellular ligand-binding receptor
Homo sapiens, Harmonizome dataset InterPro Predicted Protein Domain Annotations

Link: https://www.ebi.ac.uk/interpro/entry/IPR001828
Set type: protein domain
Association: protein-protein domain associations by sequence similarity to domain signatures
Measurement: association by computational motif search

Genes (37):
GRM3, GRM6, GRIK5, NPR2, GRM8, TAS1R1, GRIN2B, GRIA3, GUCY2F, TAS1R2, GRIA2, GRIN2C, GRIN1, NPR1, GRM4, GPRC6A, TAS1R3, GABBR1, GRM5, NPR3, GABBR2, GRIK2, GRIA1, GRM2, GRIK4,
GRID2, GRIK1, GRID1, GRM1, GRIN2A, GRIK3, GRIN2D, GUCY2C, GRIA4, GUCY2D, GRM7, CASR
